positive regulation of cytokinesis
Dictyostelium discoideum, Gene Ontology annotations

Any process that activates or increases the frequency, rate or extent of the division of the cytoplasm of a cell, and its separation into two daughter cells.

Identifier: GO:0032467
Synonyms: up regulation of cytokinesis; up-regulation of cytokinesis; upregulation of cytokinesis
Parent terms: is a regulation of cytokinesis; is a positive regulation of cell division; is a positive regulation of cell cycle process
Regulates: positively regulates cytokinesis
Child terms with annotated genes: positive regulation of mitotic cytokinesis (1)
Aspect: biological process
Evidence codes: IGI genetic interaction; IMP mutant phenotype

Genes annotated directly (4):
- pakA (PAKA subfamily protein kinase): involved in, IMP PMID:10545500
- racE (Rho GTPase): acts upstream of or within, IGI with fttB PMID:20951045
- fttB (hypothetical protein): acts upstream of or within, IGI with racE PMID:20951045
- DDB_G0284065 (RapGAP/RanGAP domain-containing protein): involved in, IMP PMID:24513283

Further genes annotated to more specific terms (1):
- svkA (STE20 family protein kinase)
